Organism: Homo sapiens
Source: DisGeNET, all sources
Class: Disease or Syndrome

Score 0.1 to 0.3 (1):
- AIRE (autoimmune regulator)

Score below 0.1, mostly text-mined (40):
- HLA-DRB1 (major histocompatibility complex, class II, DR beta 1)
- NUDT11 (nudix hydrolase 11)
- NUDT10 (nudix hydrolase 10)
- CTLA4 (cytotoxic T-lymphocyte associated protein 4)
- HLA-DQA1 (major histocompatibility complex, class II, DQ alpha 1)
- PTPN22 (protein tyrosine phosphatase non-receptor type 22)
- RBM45 (RNA binding motif protein 45)
- CYP21A2 (cytochrome P450 family 21 subfamily A member 2)
- CYP27B1 (cytochrome P450 family 27 subfamily B member 1)
- HLA-A (major histocompatibility complex, class I, A)
- NLRP1 (NLR family pyrin domain containing 1)
- CD274 (CD274 molecule)
- MICA (MHC class I polypeptide-related sequence A)
- KLK3 (kallikrein related peptidase 3)
- GATA3 (GATA binding protein 3)
- HLA-B (major histocompatibility complex, class I, B)
- CIITA (class II major histocompatibility complex transactivator)
- NFATC1 (nuclear factor of activated T cells 1)
- REN (renin)
- STAT4 (signal transducer and activator of transcription 4)
- SH2B2 (SH2B adaptor protein 2)
- IFIH1 (interferon induced with helicase C domain 1)
- GPR174 (G protein-coupled receptor 174)
- FCRL3 (Fc receptor like 3)
- CCR5 (C-C motif chemokine receptor 5)
- CYP2B6 (cytochrome P450 family 2 subfamily B member 6)
- IL2 (interleukin 2)
- IL2RA (interleukin 2 receptor subunit alpha)
- CXCL10 (C-X-C motif chemokine ligand 10)
- MICB (MHC class I polypeptide-related sequence B)
- PDCD1 (programmed cell death 1)
- TGM2 (transglutaminase 2)
- VDR (vitamin D receptor)
- CD226 (CD226 molecule)
- FOXP3 (forkhead box P3)
- SIAE (sialic acid acetylesterase)
- BACH2 (BACH transcriptional regulator 2)
- MUC15 (mucin 15, cell surface associated)
- LINC01193 (long independently transcribed non-coding RNA 1193)
- CCR2 (C-C motif chemokine receptor 2)

Disease: Autoimmune Primary Adrenal Insufficiency
UMLS: C2103602
